Relations of Homo sapiens CAP1 in MSigDB transcription factor motif sets, through Pathway Commons

CAP1 has its expression controlled by ATP12A; ELF2; ELK1; ETS1; ETS2; ETV4; ETV7; GABPA; GABPB1; GABPB2; HNF1A; HOXA4; LEF1; MSX1; NKX2-1; PAX4; RUNX1; SP1; SRF; STAT1; TFCP2; TFDP1; ZBTB14.